Organism: Homo sapiens
Source: Enrichr library PFOCR Pathways 2023
Set type: genes read from a pathway figure of a published paper
Resource: https://pfocr.wikipathways.org/

Genes (14):
- G6PD (glucose-6-phosphate dehydrogenase)
- LDHA (lactate dehydrogenase A)
- FH (fumarate hydratase)
- FAS (Fas cell surface death receptor)
- GAPDH (glyceraldehyde-3-phosphate dehydrogenase)
- G6PDX
- SDHB (succinate dehydrogenase complex iron sulfur subunit B)
- GAPDH-PS15
- PIGQ (phosphatidylinositol glycan anchor biosynthesis class Q)
- PGK1 (phosphoglycerate kinase 1)
- SLC1A5 (solute carrier family 1 member 5)
- FLNB (filamin B)
- GLS (glutaminase)
- GPI (glucose-6-phosphate isomerase)

Gene list: PMC6523766 F2
Study: PMC6523766
